# Positive Regulation of Keratinocyte Proliferation (GO:0010838)

Organism: Homo sapiens
Source: Enrichr library GO Biological Process 2026
Set type: genes annotated to a Gene Ontology biological process
Resource: http://www.geneontology.org/

Genes (13):
AREG, CDH3, EXTL3, FGF10, FGF7, LRG1, MDK, NOTCH2, REG3A, REG3G, STXBP4, TGM1, TINCR
